microRNA set: SLCO1B1
Species: Homo sapiens
Database: miEAA, miRTarBase mature

microRNAs (3):
hsa-miR-26b-5p, hsa-miR-511-5p, hsa-miR-335-5p
